# regulation of multicellular organism growth

Organism: Homo sapiens
Source: miEAA, miRPathDB GO Biological process mature

microRNAs (10):
hsa-miR-429 hsa-miR-1-3p hsa-miR-125b-5p hsa-miR-206 hsa-miR-125a-5p hsa-miR-199a-3p hsa-miR-200b-3p hsa-miR-204-5p hsa-miR-139-5p hsa-miR-184
